Organism: Candida tropicalis MYA-3404
Source: Gene Ontology annotations
Aspect: biological process
Evidence codes: IEA electronic annotation

Genes annotated directly (1):
- DSE1 (Dse1p): acts upstream of or within, IEA

Further genes annotated to more specific terms (114):
CHT3 CTRG_01915 PDE2 FGR41 CTRG_00350 ABG1 RHD3 RLM1 CTRG_00477 CMP1 HST7 SSU81 SUN41 CTRG_03450 PGA1 PGA59 CTRG_04036 PFY1 CRH11 CTRG_00085 SEC20 SLK19 URA3 DCK1 HHT21
CTRG_01231 MOB2 CTRG_00478 RCK2 PBS2 VAN1 CAS4 LMO1 XOG1 SSN8 PMR1 APM4 PGA26 HOG1 CBK1 CAS5 SNF7 SUR7 MID1 PIR32 KRE9 VPS28 CTRG_04850 UTR2 CRZ1
CDC10 RAC1 CTRG_01741 SIM1 CST20 ADA2 MNT1 MNT2 PHR2 CTRG_04661 PHR1 CRH12 CDC42 TPK1 CPH1 PGA13 KIC1 CTRG_00131 MDM34 PMI1 RHB1 CMK2 BGL2 RVS167 MKC1
CNB1 KRE6 UBI4 MYO5 SKN2 HAC1 SAP9 CEK1 DFG5 MDM10 KRE5 PIR1 SSK1 MSB2 ECM25 SAP10 ARP2 SOG2 CWT1 RCA1 PMT4 SSR1 SKN1 PGA62 IRS4
CTRG_02226 GCN5 PKC1 CHS3 CMK1 HYM1 MNN9 PGA4 CTRG_01910 HHF1 RVS161 INP51 ACE2 PMT1

GO term: cell wall organization
A process that results in the assembly, arrangement of constituent parts, or disassembly of the cell wall, the rigid or semi-rigid envelope lying outside the cell membrane of plant, fungal and most prokaryotic cells, maintaining their shape and protecting them from osmotic lysis.
Identifier: GO:0071555
Synonyms: cell wall organisation; cell wall organisation in other organism; cell wall organization at cellular level; cell wall organization in other organism; cellular cell wall organisation; cellular cell wall organization
Parent terms: is a external encapsulating structure organization; is a cell wall organization or biogenesis
Child terms with annotated genes: fungal-type cell wall organization (111); cell wall modification (3); cell wall assembly (8)
